microRNA set: MAP9
Species: Homo sapiens
Database: miEAA, miRTarBase mature

microRNAs (5):
hsa-miR-4712-5p, hsa-miR-548m, hsa-miR-6832-5p, hsa-miR-770-5p, hsa-miR-936
